# cristae formation

Organism: Rattus norvegicus
Source: Gene Ontology annotations
Aspect: biological process
Evidence codes: IBA biological aspect of ancestor; IEA electronic annotation; ISO sequence orthology; ISS sequence or structural similarity

The assembly of cristae, the inwards folds of the inner mitochondrial membrane.

Genes annotated directly (14):
- Slc25a46 (solute carrier family 25, member 46): involved in, ISO
- Immt (inner membrane mitochondrial protein): involved in, IBA; ISO
- Tafazzin (tafazzin, phospholipid-lysophospholipid transacylase): involved in, IEA; ISO
- Apoo (apolipoprotein O): involved in, IEA; IBA; ISO
- Afg3l2 (AFG3 like matrix AAA peptidase subunit 2): acts upstream of or within, ISO | involved in, IEA
- Dnajc11 (DnaJ heat shock protein family (Hsp40) member C11): involved in, IEA; ISO
- Chchd6 (coiled-coil-helix-coiled-coil-helix domain containing 6): involved in, ISS; IBA; ISO
- Opa1 (OPA1, mitochondrial dynamin like GTPase): involved in, ISO
- Oma1 (OMA1 zinc metallopeptidase): acts upstream of or within, ISO
- Chchd3 (coiled-coil-helix-coiled-coil-helix domain containing 3): involved in, IEA; ISO
- Uqcc3 (ubiquinol-cytochrome c reductase complex assembly factor 3): involved in, ISS; ISO
- Micos13 (mitochondrial contact site and cristae organizing system subunit 13): involved in, IBA; IEA; ISO
- Letm1 (leucine zipper and EF-hand containing transmembrane protein 1): involved in, ISO
- Samm50 (SAMM50 sorting and assembly machinery component): involved in, ISS; ISO

Genes annotated directly: involved in, IEA (4):
Afg3l1, Apool, Apool2, Micos10

Identifier: GO:0042407
Parent terms: is a inner mitochondrial membrane organization
